Disease: nonphotosensitive trichothiodystrophy 7
Species: Drosophila melanogaster
Database: Alliance of Genome Resources disease annotations
Description: A nonphotosensitive trichothiodystrophy characterized by cysteine- and threonine-deficient hair that displays a diagnostic alternating light and dark 'tiger-tail' banding pattern under polarization microscopy, as well as ichthyosis that has material basis in homozygous or compound heterozygous mutation in the TARS1 gene on chromosome 5p13.3.
Identifier: DOID:0111870
Synonyms: TARS1-RELATED CONDITION; TTD7
Parent terms: is a autosomal recessive disease; is a nonphotosensitive trichothiodystrophy
Evidence codes: IEA electronic annotation

Associated genes (1):
- ThrRS (Threonyl-tRNA synthetase): implicated via orthology, IEA based on TARS1 (Hsa)
